Organism: Homo sapiens
Source: Gene Ontology annotations
Aspect: biological process
Evidence codes: IDA direct assay; IEA electronic annotation; IMP mutant phenotype; ISS sequence or structural similarity

Genes annotated directly (5):
- BLOC1S2 (biogenesis of lysosomal organelles complex 1 subunit 2): involved in, IEA
- TRIM3 (tripartite motif containing 3): involved in, IMP PMID:38225354
- SLC39A5 (solute carrier family 39 member 5): involved in, ISS
- HEATR1 (HEAT repeat containing 1): involved in, IMP PMID:38225354
- TMEM14B (transmembrane protein 14B): involved in, IDA PMID:29033352

Genes annotated directly: involved in, ISS; IEA (4):
TRNP1, EPHB1, MELK, NDUFS2

Shown not to apply (1):
- KCTD13 (potassium channel tetramerization domain containing 13): involved in, ISS

Further genes annotated to more specific terms (32):
AKNA, ARHGEF2, ARTN, ATF5, DCT, DISC1, DIXDC1, DOCK7, EML1, FGF13, FGFR2, HOOK3, KCNA1, KIF14, MIOS, NFIB, NUMB, NUMBL, PAFAH1B1, PCM1, PLXNB2, RAB10, RACGAP1, RORA, SHH,
SIX3, SOX5, TEAD3, WNT1, WNT2, WNT3A, WNT7A

GO term: neural precursor cell proliferation
The multiplication or reproduction of neural precursor cells, resulting in the expansion of a cell population. A neural precursor cell is either a nervous system stem cell or a nervous system progenitor cell.
Identifier: GO:0061351
Parent terms: is a cell population proliferation
Child terms with annotated genes: neuroblast proliferation (18); cell proliferation in hindbrain (3); cell proliferation in forebrain (15); cell proliferation in midbrain (3); oligodendrocyte progenitor proliferation (1)
